selenium compound metabolic process
Danio rerio, Gene Ontology annotations

The chemical reactions and pathways involving compounds that contain selenium, such as selenocysteine.

Identifier: GO:0001887
Synonyms: selenium compound metabolism; selenium metabolic process; selenium metabolism
Parent terms: is a metabolic process
Aspect: biological process
Evidence codes: IDA direct assay

Genes annotated directly (1):
- selenop (selenoprotein P): acts upstream of or within, IDA PMID:28488249
